KPNRTBM1 AUTONOMIC GANGLIA
Homo sapiens, Enrichr library Cancer Cell Line Encyclopedia

Set type: genes highly expressed in a cancer cell line relative to other lines
Resource: https://portals.broadinstitute.org/ccle/home

Genes (438):
ADD2 TCEAL7 LOC100507575 SCRT1 SBK1 ALK SLC4A8 HLF TLCD3B TTBK1 SNAP25 PLCD4 LOC100652791 RAPGEF4 STH LOC100128288 NEXMIF MLLT1 FXYD6 TMEM35A PRPH LOC100507043 FAM218A PPEF1 NDRG4
ARHGDIG DKK2 GNG3 TMEM74B LRRTM2 CHGA PCBP3 RAMP2 IGLON5 CEP68 LOC283731 SRSF12 GPR173 GRIA3 KCTD16 SORCS1 RBMS3 TRAF3IP2-AS1 NAALAD2 ST8SIA3 TXK CRTAC1 LOC100130155 SEPTIN3 FAM110B
MYCNOS SCN3B LMO1 GPR155 LOC100190938 ZNF599 PHF21B TAGLN3 SGSM1 OPRM1 SGIP1 NEFM GABRB3 BEGAIN DPYSL4 IKZF4 PCDHA9 FLRT1 ACTL6B SARM1 RADIL COL26A1 P2RX3 JPH3 TLX2
NSG1 ASIC3 ZNF793 GARNL3 LOC400692 ZFP14 HECTD4 CDH24 MAP6 PLPPR3 SULT1C4 LOC100506343 KLHL13 PDE2A CHODL MAPT FIMP1 SHD NSG2 FEV IQCN LOC147670 PCDH17 TMEM108 DGKI
PGM5-AS1 SNAP91 CAMKV KCNH8 BPTF TMEM169 MAB21L1 FLJ35024 BSN BRSK2 ZNF540 ADAMTS9-AS1 PAK3 ATAT1 CELF3 ELAVL4 SSH2 MEG3 KCNC1 MYT1 DNM3OS NUDT10 GPRASP1 CHRNA3 GNG8
TMEM151B LOC100507322 MAOA ZNF135 CTNND2 NACAD TFAP2B FAXC SLC7A14 CPXM1 TPTE2P6 RALGDS DBH FRRS1L CAMSAP1 SRRM4 RP1-177G6.2 DOK4 KIF5C VAX2 SPSB4 FLJ45983 RPS6KL1 LHFPL4 FAM13C
ADGRB3 PEG3-AS1 DLG2 AAK1 ZNF555 MAST1 PPFIA2 ZNF233 CALY NRXN2 FLJ22184 APBA2 CRMP1 CHGB DCX PWAR5 SLC22A17 OLFM3 SCG3 UNK DPYSL5 CPLX1 PAK5 HOXD9 CACNA2D2
PSD2 ATRNL1 EDNRA ADAMTS9 RAI2 RASL10B TUBB4A DACT3 RET RORB RIPPLY2 MAB21L2 KIF26A YPEL4 SHISA3 KIF5A HAND1 PLPPR5 UBE2QL1 ZFHX3 CTNNA2 GDAP1L1 NAPB IL17RD AUTS2
LOC100507194 LOC157627 INA STMN2 SULT4A1 CASKIN1 JPH4 RTN1 ZNF792 ENPP2 ZNF286A MTCL3 FBLL1 INSM2 GRK3 ANKRD13B CACNA1B BOLA3-DT PLXNA4 LRBA GATA3 CUX2 LOC645722 H3-3B NPY2R
SYT4 FAM163A MYT1L KCNT2 GFRA2 FAM66C IGSF9B GAREM2 ZNF821 XKR6 RNF150 LOC100505576 NRG3 UNC13A PDZD4 TMOD1 ZSCAN12P1 PIANP RUNX1T1 SCN2A MATCAP1 PEG3 ZNF536 NOTCH4 JAKMIP3
SCAMP5 PHOX2B ZNF781 ARK2C PURG GNAO1 XPR1 SLC10A4 KCNK10 PALM NNAT MEX3A LOC100507580 NCAN MARCHF11 EML5 VWCE ACVR2B NTRK1 LINC02210 THSD7A VN1R1 LAMTOR3 MIAT QRICH2
CACNG2 NPY KLF3-AS1 CCNYL2 NBEA ISLR2 CALN1 PCDHB10 ST8SIA2 TMEM100 FLJ33996 SLC18A3 DCHS1 SHC2 FGF14 MYCN FLJ37201 AMH MPPED2 PLD5 ZDHHC15 DDX25 CORO6 CSNK1E STMN4
NFXL1 LOC100652952 LY6S-AS1 SLC8A2 CRABP1 ST6GAL2 LOC728052 KIAA1549 ATP1A3 ESRRG GNG4 PHOX2A TBX3 SHF TTC3 LINC01587 HAND2-AS1 LOC100505933 SH3PXD2A EBF4 ZNF660 SYN1 CEP44 STX1B VIP
CLIP3 ZSCAN12 RNF157 TH PRSS12 SOX11 AARS2 TLL2 ZKSCAN7 APC2 GPR88 RIMBP2 SILC1 RIC3 LOC100507433 PHYHIPL LOC100379224 TENM4 ADCYAP1R1 WDR86 LDHAL6A FAM219A CCDC136 AMER3 TTC9B
CELF5 ELAVL3 C14orf39 CCDC177 FAM131B TAFA5 POPDC2 ZKSCAN2 FOXO3 CHRM1 SYCP2L SMAD9 GREB1L LOC100128361 LOC90246 RNF112 LINGO2 SYT9 ZNF785 RUNDC3A CSRNP3 UNC79 ATP2B3 ANK2 PABPC5
CELF6 CCNI CHRNB4 SVOP SLITRK6 LINC01963 MAML3 DPP6 ARL6 GAP43 CNGB1 PLPPR4 GRK4 NRSN1 TVP23A ADCYAP1 MEIS3 MIR99AHG PCDHAC1 SH3GL3 SRCIN1 HOXD3 CCDC3 SHC3 ATP6V1G2
GTPBP1 ISL1 ZFHX2 ARMCX4 ATCAY DCAF7 HAND2 LOC401176 PRRT2 AP3B2 LGI1 PAXBP1-AS1 NTRK2 HCN3 KCNK4 SLC6A2 DUSP26 C14orf132 GATA2 ATP7A LNPK SLC26A10P FGF10 SYNPO2 UNC80
SYN2 LRRN3 CLASP2 DCLK1 GPC2 RUNDC3B UNC5C DBIL5P2 ASTN1 TTL C11orf96 ASTN2 PCDHB14
